Organism: Homo sapiens
Source: TransmiR v3, ChIP-seq

Level 1: binding at a predicted promoter (4):
hsa-mir-12136 hsa-mir-3648-1 hsa-mir-10401 hsa-mir-6724-1

Level 2: binding at a promoter supported by high-throughput data (1):
hsa-mir-612

Transcription factor: ZNF551 (zinc finger protein 551)
